Gene set: PDPN
Species: Homo sapiens
Database: Harmonizome dataset Pathway Commons Protein-Protein Interactions
Description: podoplanin. This gene encodes a type-I integral membrane glycoprotein with diverse distribution in human tissues. The physiological function of this protein may be related to its mucin-type character. The homologous protein in other species has been described as a differentiation antigen and influenza-virus receptor. The specific function of this protein has not been determined but it has been proposed as a marker of lung injury. Alternatively spliced transcript variants encoding different isoforms have been identified. [provided by RefSeq, Jul 2008] (NCBI Entrez Gene Database, 10630)
Link: http://www.ncbi.nlm.nih.gov/gene/10630
Set type: interacting protein
Association: protein-protein associations from low-throughput or high-throughput protein-protein interaction data
Measurement: association by data aggregation

Genes (1):
- TOM1L1 (target of myb1 like 1 membrane trafficking protein)
